# Anencephaly

Organism: Homo sapiens
Source: Enrichr library Rare Diseases AutoRIF Gene Lists
Set type: genes associated with a disease
Resource: https://amp.pharm.mssm.edu/geneshot/

Genes (245):
ABCG2, ABO, ADA, ADO, AFP, AIDA, ALB, ALX1, AMELY, AMT, APC, APCS, APOA2, APOB, APOC2, APOD, APOE, ASL, AURKB, AVP, BAD, BAX, BHMT, BMP4, BOLL,
BRCA1, C2, C9, CAD, CASP3, CASP8, CAST, CBLIF, CBS, CD99, CDKN2A, CEACAM5, CECR2, CELSR1, CGA, CHAT, CHD2, CITED2, CLC, COMT, CPD, CYP11A1, CYP11B1, CYP17A1, CYP19A1,
CYP26A1, CYP26B1, CYP2C8, CYP2C9, CYP3A4, CYP3A5, CYP3A7, DACT1, DDT, DHFR, DLX5, DMD, DNMT3B, DOLK, DVL2, DVL3, EED, EGR3, ELF1, EPHA2, EPHA4, EPHA7, ERAS, ERG, EYA1,
F2, FAP, FCER1A, FCER1G, FGF8, FGFR4, FGR, FMR1, FOLR2, FOXN1, FREM2, FRY, FUZ, FYN, FZD6, G6PD, GADD45A, GAN, GCKR, GCSH, GFAP, GJA1, GLDC, GPI, GRHL2,
GRHL3, GRP, HCCS, HES1, HHAT, HHEX, HIF1A, HK1, HLA-A, HLA-B, HOXA5, HSD17B2, INS, JAG1, KARS1, KCNQ1, KDM6B, KIF7, KIT, KY, L1CAM, LAMA5, LAMB2, LAT, LEFTY1,
LEPR, LIG3, LINGO1, LMO1, LMO2, LMO3, LMO4, MAF, MAG, MAL, MALL, MARCKS, MARCKSL1, MARCO, MARS1, MAT1A, MOS, MSN, MSX2, MTHFD1, MTHFR, MTHFS, MTRR, NANOG, NAP1L2,
NBAS, NCAM1, NDEL1, NODAL, NOS1, NOS2, NOS3, NOTO, NPHP3, NPHS1, NPL, NR0B1, NSF, NTS, NUCLEOLIN, OPTN, OTX2, OXT, PAH, PARD3, PAX1, PAX3, PAX6, PCMT1, PCNA,
PDGFRA, PGD, PIP, PKD1, PKD2, PKHD1, POLE, POMC, POR, POU5F1, PRICKLE1, PRKACA, PRKACB, PRKN, PRL, PRPH, PTCH1, PTER, PTK7, PTPRS, REN, RLF, RNF2, ROCK1, RUNX1T1,
SACS, SALL4, SCGB1A1, SCRIB, SF1, SHH, SHMT1, SHROOM1, SHROOM2, SHROOM3, SIX1, SIX3, SLC19A2, SLC2A1, SLC46A1, SMC2, SMO, SMPD1, SOX2, SP1, SRI, SRY, SUFU, SUZ12, SYCP3,
TCF3, TDH, TEAD2, TEAD4, TET1, TFAP2A, TFAP2C, TOR1A, TP53, TRH, TRIM36, TUB, TUBB3, TYR, UBC, VANGL1, VANGL2, VCL, XK, ZIC2
